Organism: Dictyostelium discoideum
Source: Gene Ontology annotations
Aspect: biological process
Evidence codes: IBA biological aspect of ancestor; IEA electronic annotation; IGI genetic interaction; IMP mutant phenotype

Genes annotated directly (5):
- impa1 (inositol monophosphatase): involved in, IMP PMID:19383941
- DDB_G0289233 (hypothetical protein): involved in, IEA; IBA
- pikA (phosphatidylinositol-4,5-diphosphate 3-kinase): acts upstream of or within, IGI with pikB PMID:9405319
- DDB_G0284857 (hypothetical protein): involved in, IBA
- pikB (phosphatidylinositol-4,5-diphosphate 3-kinase): involved in, IGI with pikA PMID:9405319

GO term: phosphatidylinositol biosynthetic process
The chemical reactions and pathways resulting in the formation of phosphatidylinositol, any glycophospholipid in which the sn-glycerol 3-phosphate residue is esterified to the 1-hydroxyl group of 1D-myo-inositol.
Identifier: GO:0006661
Synonyms: phosphatidylinositol anabolism; phosphatidylinositol biosynthesis; phosphatidylinositol formation; phosphatidylinositol synthesis; phosphoinositide biosynthesis; phosphoinositide biosynthetic process
Parent terms: is a glycerophospholipid biosynthetic process; is a phosphatidylinositol metabolic process
